Organism: Homo sapiens
Source: Harmonizome dataset GO Biological Process Annotations 2025
Set type: biological process
Association: gene-biological process associations from curated gene annotations
Measurement: association by literature curation

Genes (25):
AJAP1 ALOX5 APCS CASK CD109 CERS2 CRK EPHA4 EPPK1 EXTL3 FGF13 FIGNL2 GIT1 IL33 INPP5F MDK MMRN1 PTPN6 PTPRS REG3A RTN4R RTN4RL1 SERPINE1 SIGLEC10 STAT3

Set: negative regulation of response to wounding
Any process that stops, prevents or reduces the frequency, rate or extent of response to wounding. (Gene Ontology, GO_1903035)
Link: http://amigo.geneontology.org/amigo/term/GO:1903035
